epithalamus development
Danio rerio, FishEnrichr library Phenotype GeneRIF

Set type: genes linked to the term through PubMed papers that mention both

Genes (9):
- 192346
- bsx (brain specific homeobox)
- dbx1b (developing brain homeobox 1b)
- gpr151 (G protein-coupled receptor 151)
- kctd12.1 (potassium channel tetramerization domain containing 12, tandem duplicate 1)
- kctd12.2 (potassium channel tetramerization domain containing 12, tandem duplicate 2)
- ulk2 (unc-51 like autophagy activating kinase 2)
- wls (Wnt ligand secretion mediator)
- wnt3 (wingless-type MMTV integration site family, member 3)
